Organism: Mus musculus
Source: Mouse Genome Informatics, Mammalian Phenotype annotations of single-gene genotypes

Genes whose perturbation gives this phenotype (1):
- Cldn4 (claudin 4): Cldn4<tm1.1Yham>/Cldn4<tm1.1Yham> PMID:23284964

Phenotype: ureter urothelium hyperplasia
increase in the number of normal cells in normal arrangement in the ureter urothelium, typically resulting in increased size
Identifier: MP:0000535
Synonyms: hyperplasia of the luminal epithelium of ureter; hyperplastic ureter urothelium; luminal epithelium of ureter hyperplasia
Parent terms: is a abnormal ureter urothelium morphology
